influenza
Caenorhabditis elegans, Alliance of Genome Resources disease annotations

A viral infectious disease that results in infection, located in respiratory tract, has material basis in Influenzavirus A (Alphainfluenzavirus), has material basis in Influenzavirus B (Betainfluenzavirus), or has material basis in Influenzavirus C (Gammainfluenzavirus), which are transmitted by droplet spread of oronasal secretions during coughing, sneezing, or talking from an infected person. It is a highly contagious disease that affects birds and mammals and has symptom chills, has symptom fever, has symptom sore throat, has symptom runny nose, has symptom muscle pains, has symptom severe headache, has symptom cough, and has symptom weakness.

Identifier: DOID:8469
Synonyms: flu; grippe; influenza with non-respiratory manifestation; influenza with other manifestations
Parent terms: is a respiratory system disease; is a Orthomyxoviridae Infections
Child terms with annotated genes: swine influenza (1); avian influenza (1)
Evidence codes: IEA electronic annotation

Associated genes (12):
- glb-14 (Globin domain-containing protein): implicated via orthology, IEA based on HBB (Hsa)
- ctl-1 (Catalase-2): implicated via orthology, IEA based on CAT (Hsa)
- glb-34 (Globin domain-containing protein): implicated via orthology, IEA based on HBB (Hsa)
- ctl-3 (Catalase): implicated via orthology, IEA based on CAT (Hsa)
- bli-3 (Dual oxidase 1): marker via orthology, IEA based on DUOX1 (Hsa)
- ctl-2 (Peroxisomal catalase 1): implicated via orthology, IEA based on CAT (Hsa)
- cyn-7 (Peptidyl-prolyl cis-trans isomerase 7): implicated via orthology, IEA based on PPIA (Hsa)
- duox-2 (NAD(P)H oxidase (H2O2-forming)): marker via orthology, IEA based on DUOX1 (Hsa)
- cyn-3 (Peptidyl-prolyl cis-trans isomerase 3): implicated via orthology, IEA based on PPIA (Hsa)
- T22F3.12 (Peptidyl-prolyl cis-trans isomerase): implicated via orthology, IEA based on PPIA (Hsa)
- cyn-1 (Peptidyl-prolyl cis-trans isomerase 1): implicated via orthology, IEA based on PPIA (Hsa)
- cyn-2 (Peptidyl-prolyl cis-trans isomerase 2): implicated via orthology, IEA based on PPIA (Hsa)

Further genes annotated to more specific terms (2):
- acn-1 (Inactive angiotensin-converting enzyme-related protein)
- age-1 (Phosphatidylinositol 3-kinase age-1)
